Organism: Homo sapiens
Source: Harmonizome dataset HMDB Metabolites of Enzymes
Set type: metabolite
Association: protein-metabolite associations by manual literature curation
Measurement: association by literature curation

Genes (34):
CEL, LIPF, APOA1, DGAT2, SLC27A1, LIPE, MOGAT2, CETP, APOA4, LIPC, MTTP, MGLL, MOGAT3, APOE, APOA5, APOB, LPL, LIPG, MOGAT1, CPT1A, PNPLA3, CD36, PNLIP, CPT2, LIPA,
CES1, APOC3, PNPLA4, PLB1, CPT1B, P4HB, DGAT1, PNLIPRP1, PNLIPRP2

Set: TG(18:3(6Z,9Z,12Z)/18:2(9Z,12Z)/20:4(5Z,8Z,11Z,14Z))
Link: http://www.hmdb.ca/metabolites/HMDB53058
